microRNA set: EGFR interacts with phospholipase C-gamma
Species: Homo sapiens
Database: miEAA, miRPathDB Reactome mature

microRNAs (8):
hsa-miR-200b-3p hsa-miR-30e-3p hsa-miR-200c-3p hsa-miR-30a-3p hsa-miR-145-5p hsa-miR-30d-3p hsa-miR-3143 hsa-miR-200a-3p
